Organism: Homo sapiens
Source: Enrichr library Virus-Host PPI P-HIPSTer 2020
Set type: human proteins that interact, or are predicted to interact, with a virus or viral protein
Resource: http://phipster.org/

Genes (85):
ANKUB1, BAG6, DDI1, DDI2, EP300, EPB41, EPB41L1, EPB41L2, EPB41L3, EPB41L5, ESR1, EZR, FAF1, FAU, FBXO7, FRMD3, FRMD5, FRMPD2, FRMPD3, GGNBP1, HERPUD1, HERPUD2, IQUB, ISG15, MIDN,
MYLIP, NBR1, NEDD8, NF2, NUB1, OASL, PARD6G, PTPN3, RAD23A, RAD23B, RB1, RB1CC1, RBCK1, RBL1, RBL2, RPS27A, SDE2, SF3A1, SHARPIN, SNX27, SP1, SUMO1, SUMO2, SUMO3, TBCB,
TBCEL, TECRL, TLN1, TMUB1, TMUB2, TP53, UBA52, UBB, UBC, UBD, UBFD1, UBL4A, UBL4B, UBL5, UBL7, UBLCP1, UBQLN1, UBQLN2, UBQLN3, UBQLN4, UBQLNL, UBTD1, UBTD2, UHRF1, UHRF2,
USP11, USP4, USP48, VCPIP1, YOD1, YWHAE, YWHAH, YWHAQ, YY1, ZFAND4

Set: Human betaherpesvirus 7 large tegument protein (gene: U31)
